Phenotype: resistance to chemicals: decreased (miltefosine)
Species: Nakaseomyces glabratus CBS 138
Database: Candida Genome Database phenotype annotations
Parent terms: is a resistance to chemicals: decreased

Genes whose perturbation gives this phenotype (1):
- LEM3 (Lem3p): null, haploid, classical genetics PMID:16078083
